Organism: Homo sapiens
Source: PathWhiz, Enrichment Map gene sets

Genes (31):
ADRA1A, ATP1A1, ATP1A2, ATP1A3, ATP1A4, ATP1B1, ATP1B2, ATP1B3, ATP1B4, CACNA1A, CACNA2D2, CACNB1, CHRNA4, CHRNB2, CYP2D6, DRD1, FXYD2, GRIN1, GRIN2A, GRIN3A, HTR1A, KCND2, KCNIP2, OPRM1, PCSK2,
POMC, SCN10A, SCN1B, SLC6A2, SLC6A3, SLC6A4

Pathway: Desipramine Action Pathway
Identifier: PW000425
